Organism: Arabidopsis thaliana
Source: Gene Ontology annotations
Aspect: biological process
Evidence codes: IBA biological aspect of ancestor; IEA electronic annotation

Genes annotated directly (2):
- OVA5: involved in, IEA; IBA
- ATKRS-1: involved in, IEA; IBA

GO term: lysyl-tRNA aminoacylation
The process of coupling lysine to lysyl-tRNA, catalyzed by lysyl-tRNA synthetase. The lysyl-tRNA synthetase is a class-II synthetase. The activated amino acid is transferred to the 3'-OH group of a lysine-accetping tRNA.
Identifier: GO:0006430
Parent terms: is a tRNA aminoacylation for protein translation
